Organism: Homo sapiens
Source: DisGeNET, all sources
Class: Neoplastic Process

Score 0.1 to 0.3 (8):
- RARG (retinoic acid receptor gamma)
- MYCN (MYCN proto-oncogene, bHLH transcription factor)
- PTPRN2 (protein tyrosine phosphatase receptor type N2)
- TAGLN (transgelin)
- TP53 (tumor protein p53)
- GLRA3 (glycine receptor alpha 3)
- KMT5B (lysine methyltransferase 5B)
- PROX1-AS1 (PROX1 antisense RNA 1)

Score below 0.1, mostly text-mined (171):
ALK, RUNX1, CDKN2A, ETV6, RB1, SMARCB1, MRC1, BRCA2, AMH, OPN1SW, CD6, H3P10, BRCA1, BUB1B, CBR3, CDKN2B, CRYZ, ESR1, EWSR1, FOXO1, MSH6, MLH1, PIK3CA, PIK3CB, PIK3CD,
PIK3CG, PMS2, PPIG, PALB2, MIR132, AGRP, APEX1, ARR3, ARSA, CCND1, CASR, CBR1, CD19, CD38, CDKN1A, CHEK1, CXADR, CYP3A4, DAXX, DCN, ACE, NQO1, DPP4, S1PR1, EPAS1,
ERBB2, ERCC1, ESR2, F3, FHIT, FOXO3, B4GALNT1, GFI1, GH1, GJB2, GNAS, GPR35, HMOX1, HTC2, IFNG, IGF1, IGF1R, IGF2R, JAK3, KLRD1, STMN1, LEPR, LMNB1, MDM2, MDM4,
KMT2A, MPI, ABCC1, MSH2, MSH3, MTHFR, MUTYH, CNTN3, PAX3, PCSK1, SLC26A4, PPARG, PRKAR1A, PTPN11, PVT1, RAD9A, RENBP, BRD2, SCT, SHH, SIX1, SMARCA1, SMN1, SMN2, SNRPN,
SOS1, SPG7, STAT3, AURKA, TFRC, TH, THBS1, TNF, TSHR, TYRO3, VEGFA, EZR, VIM, BEST1, YWHAE, FGF23, ARID1A, H4C9, GFI1B, H4C1, H4C4, H4C6, H4C12, H4C11, H4C3,
H4C8, H4C2, H4C5, H4C13, H4C14, ABCC3, BANF1, ARHGEF7, SNURF, ARTN, EXO1, GDF15, NR1I3, CCS, TRIM13, MRPL28, SUB1, MORF4, RASSF1, HPGDS, NXT1, SCARA3, DGCR8, UGT1A6, SLC12A9,
VANGL2, ARID1B, SLC28A3, FTO, RASSF4, BRIP1, BRSK1, MCM8, KDM2B, H4C16, MTFMT, LYPD4, GPC2, ASPG, LIN28B, MIR204, MIR34A, H4C15, CXADRP1, CDKN2B-AS1, H3P9

Disease: Malignant Childhood Neoplasm
UMLS: C0278704
